# SALL4 (spalt like transcription factor 4)

Organism: Homo sapiens
Source: ChEA3 tissue library, muscle
Content: genes co-expressed with the factor in samples of this tissue

Co-expressed genes (300):
LIN28A, TRIM71, TLX1, WDR86, LIN28B, IGDCC3, DNMT3B, GFRA3, SELENOV, CELSR3, KIF5C, SLC39A2, SP6, KDR, HIC2, NUAK2, CRHBP, FAM163B, DSC2, MCHR1, PRTG, SALL3, EFNA2, UNC5C, PAX2,
KCNQ2, REN, LINGO1, KIF26A, ELFN1, LEF1, ARID3A, FIGNL2, SSC4D, GALNT8, TUBB2B, CNTNAP2, NR0B1, IGF2BP1, GULP1, FREM1, URAD, HOXD12, SEPTIN6, DSG2, HTR1E, EVX2, CRB2, ARID3B, ENTREP2,
SULT1C4, FOXP4, HOXB8, MDK, SERPINB9, BIK, FERD3L, LIMD2, BNIP3P9, LTB, BAMBI, EVX1, PHF21B, FOXA3, CYB5A, PLPPR5, E2F5, VANGL2, IGLON5, SINHCAF, CDX2, SALL1, PELI1, NR6A1, INPP5F,
KCNMB4, TENM4, GPR20, NUDT10, UNC5A, MDFI, TMEFF1, ROBO2, CCNB1IP1, LINGO2, LAMC3, GNG8, PRMT2IP, RCOR2, SULT4A1, PLEKHA8, TMEM92, TLE3, MERTK, PRAC2, TMEM88, TVP23C-CDRT4, ZIC3, UGT3A2, MAML3,
TDO2, CBX2, CCKBR, SH3BP1, ENTPD3, KDM5B, GPR19, NINL, SLC7A3, STRA6, INAVA, RSPO4, IL2RB, N4BP2, TEX13B, NLGN4X, EFNA4, CCDC33, FGFR2, NOL4L, LPAR2, TSPAN18, ZNF697, SPIN4, APBA2,
SLC22A2, LYN, ABCA4, DLL3, MEX3A, MSANTD3-TMEFF1, PRAC1, MTA3, TBX4, C20orf96, BAIAP2L1, LRFN5, EFNA3, ADCY8, ASXL3, NID2, PTPN13, DLG4, LRRC75B, QPRT, CD24, ASIC2, SALL2, GGT1, COL26A1,
MYO6, TTLL4, F2RL1, CYP26A1, AC243790.1, MLLT3, AFAP1L2, MEIS3P2, REM2, KDM1A, ZFP36L1, ZNF391, RP13-726E6.2, CASK, PRR35, ATF3, COL4A6, SETD5, C18orf54, PTPRD, AC009014.3, DPPA2, FSCN1, ADAMTS20, ACP3,
AFDN, NRG3, RSPO2, PCYT1B, TRAFD1, ALX1, SEPTIN3, TGIF2, TSPAN6, LHX8, BLMH, CTBP2, RP11-185O21.1, MACROH2A2, HMX1, IGF2BP2, ELOVL2, SPECC1, KDM2B, FBN3, NRP2, CPXM1, PABPC1L2B, ZBBX, NIPSNAP1,
ARSL, TET1, GAD1, GATA3, TBX3, ZNF516, HMGA2, NYAP1, OTX2, SPRY4, NDNF, HOXD11, TBXT, ARHGEF3, CHSY1, ALOX15, BRWD3, AGPAT4, JPH3, HSP90B1, HAND1, GUCA1A, ISL1, GREB1, ETV3,
GPR63, SLC36A4, ADD2, FLT1, ZNF726, NSUN7, KCNIP4, PDZD4, GDAP1L1, RPS6KA1, SRSF12, FLRT3, ADARB2, LEMD1, CDH10, CTAGE3P, ZSCAN10, CBL, SMARCC1, SYT10, RPRM, DIO3, BMF, TIAM1, EBF4,
MCRIP2P1, BAZ2A, SHC2, RIMBP2, CDC42BPG, HOXB9, NTRK2, STK24, PLPPR3, MMP28, LRRC3, CSNK2A2, RP11-420K14.3, FAM89A, SLC32A1, B4GALNT4, TERF1, ATP7B, TNFSF15, PAQR8, CCNJL, WNK3, SYCP2L, RP11-113C12.4, F11R,
AP000344.4, SORD, CCDC178, ZNF74, ATP12A, TMEM200B, CTTNBP2, SERINC5, KIF21B, THSD7B, ADNP2, ZNF792, EFNB1, AL034550.1, PARD6G, C1orf226, RP11-350D17.3, HMGCLL1, FGD1, SOX4, RPP25, DMRTC1, HOXA1, MAP3K1, XRCC1
